FIGNL2 (Homo sapiens): relations recorded in curated interaction databases

FIGNL2 interacts with CUL7 (BioGRID) [PMID 31343991]; EFHD1 (BioGRID) [PMID 33961781]; EOLA1 (BioGRID) [PMID 33961781].